# Zinc fingers UBZ1 CCHH-type

Organism: Homo sapiens
Source: HGNC gene groups

The ubiquitin-binding zinc finger (UBZ) is a type of zinc-coordinating β-β-α fold domain found mainly in proteins involved in DNA repair and transcriptional regulation. UBZ domains coordinate a zinc ion with cysteine or histidine residues; depending on their amino acid sequence, UBZ domains are classified into several families (PMID: 19213613), PMID:  27062441). Type 1 UBZs are CCHH-type zinc fingers found in tandem UBZ domains of TAX1-binding protein 1 (TAX1BP1). References: PMID:19213613, PMID:24239949.

Members (5):
TAX1BP1 CALCOCO2 TANK CALCOCO1 TBKBP1

Identifier: HGNC group 3343
Parent terms: subgroup of Ubiquitin-binding zinc fingers
